negative regulation of cytoplasmic stress granule assembly
Sus scrofa, Gene Ontology annotations

Any process that stops or decreases the rate, frequency or extent of cytoplasmic stress granule assembly, the aggregation, arrangement and bonding together of proteins and RNA molecules to form a cytoplasmic stress granule.

Identifier: GO:0062030
Parent terms: is a regulation of cytoplasmic stress granule assembly; is a negative regulation of organelle assembly
Regulates: negatively regulates cytoplasmic stress granule assembly
Aspect: biological process
Evidence codes: IBA biological aspect of ancestor; IEA electronic annotation

Genes annotated directly (2):
- USP10 (ubiquitin specific peptidase 10): involved in, IEA
- STYXL1 (serine/threonine/tyrosine interacting like 1): involved in, IBA; IEA
